Neural Crest cell:Undefined
Homo sapiens, Enrichr library CellMarker Augmented 2021

Set type: marker genes of a cell type
Resource: http://biocc.hrbmu.edu.cn/CellMarker/

Genes (22):
- ASCL1 (achaete-scute family bHLH transcription factor 1)
- BMP4 (bone morphogenetic protein 4)
- BMP7 (bone morphogenetic protein 7)
- CHD7 (chromodomain helicase DNA binding protein 7)
- CSPG4 (chondroitin sulfate proteoglycan 4)
- FOXD3 (forkhead box D3)
- ITGA4 (integrin subunit alpha 4)
- ITGB1 (integrin subunit beta 1)
- ITGB7 (integrin subunit beta 7)
- NES (nestin)
- NEUROG1 (neurogenin 1)
- NEUROG2 (neurogenin 2)
- NEUROG3 (neurogenin 3)
- NGFR (nerve growth factor receptor)
- NOTCH1 (notch receptor 1)
- NOTCH2 (notch receptor 2)
- NUMB (NUMB endocytic adaptor protein)
- PAX3 (paired box 3)
- SNAI1 (snail family transcriptional repressor 1)
- SNAI2 (snail family transcriptional repressor 2)
- SOX10 (SRY-box transcription factor 10)
- VIM (vimentin)
